# type I transforming growth factor beta receptor binding

Organism: Drosophila melanogaster
Source: Gene Ontology annotations
Aspect: molecular function
Evidence codes: IPI physical interaction

Binding to a type I transforming growth factor beta receptor.

Genes annotated directly (1):
- Fkbp12 (FK506-binding protein 12kD): enables, IPI with tkv PMID:8756725

Identifier: GO:0034713
Synonyms: TGF-beta type I binding; transforming growth factor beta receptor type I binding; type I TGF-beta binding
Parent terms: is a transforming growth factor beta receptor binding
